Transcription factor: NFATC2 (nuclear factor of activated T cells 2)
Species: Homo sapiens
Database: ChEA3 tissue library, upper GI
Content: genes co-expressed with the factor in samples of this tissue

Co-expressed genes (300):
CREB3L2 RARS1P1 KIF25 MYH4 RPL36AP10 CSPG5 CNTNAP3P1 RP3-337H4.6 SDAD1 RP11-456P18.2 BRAF PHETA1 TNFRSF1B IRF8 UBA7 SLC12A7 STPG4 RP11-824M15.3 ADAP2 RIPK3 RP11-266L9.4 DNAJC11 SSX2IP AC079922.2 DHRS11
VSIG4 AC096949.1 TP53INP1 CCR1 GASK1A CSF1R C1QB C8orf82 KMT2C RALGAPA2 HLA-E EVI2B RTN4IP1 C1QC ADAM9 WIPI1 F13A1 LYVE1 FCER1G SH2B2 DHX58 AIF1 EMB FBRSL1 DUSP3
PTPN6 TRANK1 MGA TNFSF15 CST3 ZNF799 TBX19 TYROBP STX11 GBP2 SIGLEC7 FCGRT STAB1 HLA-DMA GPR183 USP36 SMIM11B DPEP2 CYTH1 PREX1 ETV5 ITPR3 MS4A7 HABP2 GSAP
DOK2 SLA IL10RA WDFY4 RASSF2 TFEC ATP13A1 CD74 UBE2V2P2 DOCK5 PACSIN2 LUZP1 GALNT6 HUWE1 STIM2 A2M ELP1 RNF213 IL13RA2 DCSTAMP TMPRSS2 DPH1 SPTBN1 RNASE6 SHROOM2
APOL3 CYBB PPP4R3A IL17RA P2RY14 CEMIP2 ABHD2 ENTPD6 FYB1 MUCL3 XRN1 SRGN ITPR2 UBR4 FAM186B MS4A4A ARHGEF18 IL27RA SLF2 HLA-DRB1 ADIPOR2 TEK SEL1L3 ACSL5 MACF1
MICAL2 NEDD9 MIDEAS ACSF3 HSPG2 TSPAN14 PKN1 SCB-64M4.1 TRIM47 STXBP2 THEMIS2 CALCOCO2 PLEKHB1 GNS CDC42BPB TRAK1 TMEM260 MEDAG RNASE1 C1QA MAOB RP11-307L3.2 H6PD RGS1 RPL10P14
SKI SHROOM3 PARVG TRPC5 NT5E FDX2 AC008850.3 NTN4 ARRDC4 ACER2 LGMN TOE1 KIF13B CCR5 CRAT MRC1 SH3BP5L FOLR2 WIPF1 HLA-DRA DDX6 EDEM3 SLC39A7 SMPD1 C1QL3
PSAP HLA-DMB PHF11 GSN WAS CCDC63 USF2 CD86 CXCL16 TCF3P1 RP11-472B18.1 AANAT CFB APP LRP1 CD300LB BIRC3 SLC44A4 PTPN23 RP11-388E23.4 TRAPPC10 KLF3 EHMT1 PRDM4 LRP10
OR8B9P RP11-101O6.2 DOCK8 SERPINA3 UBE4A HCLS1 NEUROG1 TRPC7 TSPAN15 CDH23 LAMC1 CXCR4 RP5-1097F14.1 LY96 SAT1 SLC46A3 FBXO47 ST6GALNAC1 OR2A4 AGTPBP1 DPT RP11-548K12.2 LAIR1 RP11-61F5.1 TAPBP
CD36 GLUL CEBPD ZNF846 FER1L6 ERGIC1 ADGRG5 CTSE EZR OR5AR1 DDX60L DENND3 RP11-72M10.5 ARHGAP6 MBNL1 BHLHE41 DDX5 CSRP1 FPR1 SMG1P3 PLXNB2 TRIM35 AC006335.11 PLD4 C3AR1
NFKB1 PDE8A ACOX1 HPGDS ETS2 MYRF MNDA ETS1 SDC4 STK40 ARHGEF12 SLCO2B1 SULT1C2 INPP4B RPL17P17 PIEZO1 RP11-40A7.2 RP11-59D5__B.3 RP11-668G10.2 GOLM1 SPSB1 TLN1 SRC COL12A1 CFL1P3
SPNS3 GPR174 THAP12P5 ADORA2A IL6ST MGAT4B SRCAP PRMT1P1 SLMAP CYP2S1 ERO1B IL15RA FOSL2 LEPR CD274 STAT3 NCF2 POU5F1P6 SLC20A2 GOLGA3 RBM12 PARP4 POLA2 AP2B1 IFI30
